Organism: Danio rerio
Source: Alliance of Genome Resources disease annotations
Evidence codes: IEA electronic annotation

Associated genes (6):
- chkb (choline kinase beta): implicated via orthology, IEA based on CHKB (Hsa)
- mhc2dbb (major histocompatibility complex class II DBB gene): implicated via orthology, IEA based on HLA-DQB1 (Hsa), HLA-DRB1 (Hsa)
- mhc2d8.45b1 (major histocompatibility complex class II d8.45b1): implicated via orthology, IEA based on HLA-DQB1 (Hsa), HLA-DRB1 (Hsa)
- mhc2dcb (major histocompatibility complex class II DCB gene): implicated via orthology, IEA based on HLA-DQB1 (Hsa), HLA-DRB1 (Hsa)
- mhc2dgb (major histocompatibility complex class II DGB gene): implicated via orthology, IEA based on HLA-DQB1 (Hsa), HLA-DRB1 (Hsa)
- mhc2dab (major histocompatibility complex class II DAB gene): implicated via orthology, IEA based on HLA-DQB1 (Hsa), HLA-DRB1 (Hsa)

Further genes annotated to more specific terms (9):
atxn3, cd40lg, dnmt1, hcrt, hcrtr2, mhc2daa, mhc2dga, si:busm1-194e12.8, zgc:123107

Disease: recurrent hypersomnia
A sleep disorder that involves recurring bouts of excessive amounts of sleepiness.
Identifier: DOID:8619
Synonyms: disorders of excessive somnolence; DOES (Disorders of Excessive Somnolence); Excessive Somnolence Disorder; excessive somnolence disorders; Hypersomnia; Hypersomnias
Parent terms: is a Intrinsic Sleep Disorders
Child terms with annotated genes: narcolepsy (15)
